# synaptic membrane adhesion

Organism: Caenorhabditis elegans
Source: Gene Ontology annotations
Aspect: biological process
Evidence codes: IBA biological aspect of ancestor

The attachment of presynaptic membrane to postsynaptic membrane via adhesion molecules that are at least partially embedded in the plasma membrane.

Genes annotated directly (2):
- ten-1 (EGF-like domain-containing protein;Teneurin-1;Tox-GHH domain-containing protein): involved in, IBA
- bug-1 (EGF-like domain-containing protein): involved in, IBA

Identifier: GO:0099560
Synonyms: synapse adhesion between pre- and post-synapse
Parent terms: is a cell-cell adhesion; part of synapse organization
